regulation of actin filament organization
Sus scrofa, Gene Ontology annotations

Any process that modulates the frequency, rate or extent of actin filament organization.

Identifier: GO:0110053
Parent terms: is a regulation of actin cytoskeleton organization; is a regulation of supramolecular fiber organization
Regulates: regulates actin filament organization
Child terms with annotated genes: regulation of actin polymerization or depolymerization (103); regulation of actin filament bundle assembly (53); regulation of actin nucleation (22)
Aspect: biological process
Evidence codes: IEA electronic annotation; ISS sequence or structural similarity

Genes annotated directly (1):
- INPPL1 (inositol polyphosphate phosphatase like 1): involved in, ISS

Genes annotated directly: involved in, IEA (5):
CSF3 FCHSD2 HAX1 PFN1 XIRP2

Further genes annotated to more specific terms (153):
LMOD1, SPTBN2, DNAI3, RHPN1, CYRIA, CTTN, SLIT2, CCN2, ARPIN, GBA2, CCDC88A, LOC110256054, ACTG1, SPTBN1, FERMT2, CARMIL3, WASF2, PPM1E, RASA1, MTSS1, F11R, F2RL1, TESK1, NCK2, LIMCH1,
TMOD1, RSL1D1, A0A287AXW5, CYRIB, CDC42EP5, RGCC, RAPGEF3, GPR65, ARHGAP35, CYFIP2, PDXP, PLEKHG2, FLII, TMOD2, NF2, CCL26, MTPN, ASAP3, RHOA, PAK2, LIMK1, SPTB, AVIL, TACSTD2, KANK3,
PRKCE, SORBS3, SYNPO2L, WASF3, SSH2, DBNL, ARPC5, DLC1, CYFIP1, KANK2, SH3BP1, BAIAP2L1, CDC42EP2, ARPC5L, ARHGAP18, VILL, PFN2, C1H15orf62, CAPZA2, HIP1R, CFL2, CAPZB, VIL1, CRACD, SCIN,
CDC42EP4, CORO1A, NRP1, FHOD1, CGNL1, TSC1, LOC102159063, PPM1F, ALOX15, BAIAP2L2, CDC42, FER, ARFGEF1, FRMD4B, CDC42EP1, PIK3R1, ADD2, LIMA1, ADD1, TGFB3, ABL1, CCL11, PLEK, TWF2, VASP,
ARFIP1, RNH1, CARMIL1, CAPZA1, SYNPO2, ARHGEF10L, AP1AR, ARHGEF10, COTL1, CDC42EP3, RAB40B, NCK1, CTNNA2, BRK1, WHAMM, GMFB, PHLDB2, LMOD2, LATS1, HCLS1, GSN, CAPG, SNX9, NCKAP1, ARHGAP28,
ARF6, PLEKHH2, TGFBR1, FCHSD1, SSH1, PTK2B, EPS8, TMOD3, WAS, TMOD4, KANK1, CAPZA3, EPHA1, TWF1, RHPN2, ESAM, KANK4, WASF1, SSH3, HYAL1, ABITRAM, SVIL, EVL, DSTN, ARAP1,
BAG4, ARHGEF18, PAK3
